Relations of Homo sapiens IRF5 in MSigDB transcription factor motif sets, through Pathway Commons

IRF5 has its expression controlled by CEBPB.